Hhex (hematopoietically expressed homeobox)
Mus musculus, TFLink, small-scale evidence

Targets (1):
- Esm1 (endothelial cell-specific molecule 1): inferred by curator [TRRUST]; PMID 29087512, 16764824
